GO term: cellular response to corticotropin-releasing hormone stimulus
Species: Rattus norvegicus
Database: Gene Ontology annotations
Description: Any process that results in a change in state or activity of a cell (in terms of movement, secretion, enzyme production, gene expression, etc.) as a result of a corticotropin-releasing hormone stimulus. Corticotropin-releasing hormone is a peptide hormone involved in the stress response.
Identifier: GO:0071376
Synonyms: cellular response to corticoliberin stimulus; cellular response to corticotropin-releasing factor stimulus; cellular response to CRF stimulus; cellular response to CRH stimulus
Parent terms: is a response to corticotropin-releasing hormone; is a cellular response to peptide hormone stimulus
Aspect: biological process
Evidence codes: IBA biological aspect of ancestor; IEA electronic annotation; ISO sequence orthology; ISS sequence or structural similarity

Genes annotated directly (5):
- Nr4a3 (nuclear receptor subfamily 4, group A, member 3): involved in, ISS; IBA; ISO
- Nr4a2 (nuclear receptor subfamily 4, group A, member 2): involved in, ISS; IBA; ISO
- Crhr2 (corticotropin releasing hormone receptor 2): involved in, IEA
- Crhr1 (corticotropin releasing hormone receptor 1): involved in, ISS; ISO
- Nr4a1 (nuclear receptor subfamily 4, group A, member 1): involved in, ISS; IBA; ISO
